Organism: Homo sapiens
Source: Harmonizome dataset CCLE Cell Line Gene Mutation Profiles
Set type: cell line
Association: gene-cell line associations by mutation of gene in cell line
Measurement: gene mutation by hybrid capture sequencing

Genes (93):
MYO3A PNCK RBPJ SLC45A3 MECOM ABCA3 FN1 MEF2A ITPR2 WNK2 ILK STRN4 TNN DAXX SKIL PDE4DIP TENM1 TTN ERCC2 SMG1 LRP1B NUP214 BRD4 GRIA3 NR1H2
DLC1 PI4KA MN1 STK31 ITGB1 SHC1 MST1R HNF1A TRIO ITGAV SP140 MAP3K14 TG MAML3 AR KSR1 FLI1 CEP43 PLEKHA5 CSMD3 ANKK1 AKAP12 FGFR3 VEGFC ADGRG4
MAPK8 NCAM1 KLK7 PGR MAP3K1 PRKCQ INSRR ADAM28 STK25 PRKDC DNAH8 CLTCL1 CDH1 MYH1 RASGRF1 OR4E2 GPHN MYH9 HIF1A TRIM33 HSP90B1 NAV3 STAT5A BMP4 PLK3
PSMA4 MARK1 AKAP9 ALPK1 DACH1 ETV1 PIK3C2G CHEK2 GUCY2C CCR5 MSH3 TTBK1 SRMS SSU72 TMEM123 MGA MLKL CYP1A2

Gene set: UACC812
disease: ductal carcinoma (Cell Line Ontology, CLO_0009467)
